Organism: Rattus norvegicus
Source: Gene Ontology annotations
Aspect: biological process
Evidence codes: IBA biological aspect of ancestor; IDA direct assay; IEA electronic annotation; ISO sequence orthology; ISS sequence or structural similarity

Genes annotated directly (6):
- Slc23a1 (solute carrier family 23 member 1): involved in, ISS; ISO
- Slc2a1 (solute carrier family 2 member 1): involved in, IDA PMID:18668520; IDA PMID:9228080; IBA; IEA; 1 more
- Slc2a10 (solute carrier family 2 member 10): involved in, IEA; ISO
- Slc2a2 (solute carrier family 2 member 2): involved in, IDA PMID:18668520; IBA; ISO
- Slc2a3 (solute carrier family 2 member 3): involved in, IDA PMID:18668520; IBA; ISO
- Slc2a8 (solute carrier family 2 member 8): involved in, IDA PMID:23396969; IEA; ISO

Genes annotated directly: involved in, IBA (4):
Slc2a4 Slc2a5 Slc2a7 Slc2a9

GO term: dehydroascorbic acid transport
The directed movement of dehydroascorbate into, out of or within a cell, or between cells, by means of some agent such as a transporter or pore. Dehydroascorbate, 5-(1,2-dihydroxyethyl)furan-2,3,4(5H)-trione, is an oxidized form of vitamin C.
Identifier: GO:0070837
Synonyms: dehydroascorbate transport
Parent terms: is a vitamin transport
